# MAP4K2 (mitogen-activated protein kinase kinase kinase kinase 2)

Organism: Homo sapiens
Source: KEA3, PhosD.All library
Content: substrates predicted by PhosD

Predicted substrates (122):
STK11, SNRNP70, TRIM28, TNIK, SGK1, HNRNPA2B1, AIRE, PRKCZ, PHKG2, AIP, MATR3, HNRNPA0, SRSF4, TRAF2, DNAAF4, VCP, TARDBP, SRPK2, NXF1, SNRNP35, CDK10, CDK6, SRC, GRK5, MAPK1,
CDK7, DYRK1A, EGFR, U2AF1, MAP2K4, NEK6, SRPK3, MAPKAPK5, NSD2, EEF2K, AKT1, SRSF5, HLCS, NHLRC1, RFC4, IKBKE, MAP3K11, SCAF11, EIF2AK4, CHUK, MAP3K3, XIAP, RFC5, MTOR, CLK1,
MOS, PKN1, RNPS1, SRSF10, CDK9, RAF1, SRPK1, PPP5C, BARD1, LRRK1, MAPK12, ALYREF, MAP3K2, PRP4K, CDK18, MAP3K8, AKAP17A, KATNA1, SRSF11, RNF2, SREK1, IRAK1, SRSF1, FKBP4, HNRNPA1,
AXL, ZRSR2, SRSF9, BMI1, DYRK1B, ILK, DIDO1, HDAC6, CDK20, RUVBL2, STUB1, RIPK3, MAP3K7, CDK3, ERBB2, CFTR, MET, CDK12, MAP3K1, FKBP5, LRRK2, CAMK2D, RPAP3, CDK5, TGFBR1,
TBK1, TRAF5, PTK2, BRCA1, MST1R, RIOK3, MAP2K6, SRSF2, NTPCR, MAP3K5, TRAF6, RUVBL1, RBM8A, MAPK15, RBM39, MAP3K14, SMG1, ING3, USP49, U2AF2, ELAVL1, ABL1
